Gene set: SF3A2 human tf ARCHS4 coexpression
Species: Homo sapiens
Database: Enrichr library ARCHS4 TFs Coexp
Set type: genes whose expression correlates most with the named gene across public RNA-seq samples
Resource: http://amp.pharm.mssm.edu/archs4

Genes (299):
ABCB8, ABHD17A, ACAP3, ACIN1, AKAP8L, AKT1, AKT1S1, AKT2, AMH, ANAPC2, ANKRD52, AP2A1, ARFGAP1, ARHGAP33, ARHGDIA, ATAD3A, ATAD3B, ATN1, ATP13A1, ATXN2L, AXIN1, BAG6, BAX, BOP1, BRD2,
BSG, BTBD2, C1orf159, CAPN15, CARM1, CCAR2, CDC37, CDK16, CDT1, CEBPE, CHERP, CHTF18, CIC, CIZ1, CLASRP, CLCN7, CLPTM1, CLUH, CNOT3, CPSF1, CPSF7, CSK, CSNK1D, CSNK1G2, CTD-2318O12.1,
CTDNEP1, DAZAP1, DCAF15, DDX11, DDX54, DENND4B, DNM2, DOT1L, DUS1L, E2F1, EDC4, EEF2, EIF3B, EIF3G, EIF4G1, EIF5A, EMD, EME2, EML3, EPN1, ERF, FAM193B, FANCA, FASTK, FBRS,
FBRSL1, FBXL19, FUS, FZR1, GAK, GANAB, GATAD2A, GCN1, GGA3, GIGYF1, GIT1, GNB2, GRK6, GSK3A, GTPBP6, H1-10, H2AX, HCFC1, HDAC10, HDAC7, HDGF, HGS, HIRA, HNRNPL, HNRNPUL1,
HNRNPUL2-BSCL2, HSF1, ILF3, INCENP, INO80E, INPPL1, INTS1, INTS11, IRAK1, IRF2BP1, KDM5C, KHSRP, KIFC1, KLF16, KLHL17, KMT2B, KMT2D, LDB1, LENG8, LLNLR-304A6.2, LMF2, LMNB1, LMNB2, LRFN4, LRRC45,
LZTS2, MAML1, MAN2C1, MAP2K2, MAP2K7, MAP3K10, MAPK12, MAZ, MBD3, MBD6, MDC1, MED15, MED25, MEN1, METTL26, MINK1, MLLT1, MOGS, MRPL4, MTA1, MTA2, MYBBP1A, MYBL2, NACC1, NCLN,
NCOR2, NELFB, NEURL4, NOC2L, NOP53, NUP210, OGFR, PBX2, PCNX3, PELP1, PES1, PFKL, PHF19, PIDD1, PIEZO1, PIGQ, PKD1P1, PKD1P6, PKMYT1, PKN1, PKN3, POLD1, POLE, POLR2A, POLRMT,
POM121, POM121C, PPAN-P2RY11, PPP1R12C, PPP6R1, PRKCSH, PROSER3, PRPF19, PRPF8, PRR12, PRR14, PRR22, PRRC2A, PSMD3, PTBP1, PTOV1, PTPN23, RABL6, RAC3, RALY, RANGAP1, RAVER1, RBM42, RECQL4, REPIN1,
REXO1, RHOT2, RIMBP3, RIMBP3B, RNF126, RNF40, RNF44, RNY4P13, RP11-1212A22.1, RP11-250H24.2, RP11-5A19.5, RP11-613E4.5, RP11-958N24.1, RPL23AP42, RPL28, RTEL1-TNFRSF6B, RUSF1, SAMD4B, SART1, SBF1, SCAF1, SCRIB, SDF4, SENP3, SEPTIN9,
SETD1A, SF1, SF3A1, SF3B4, SGTA, SH2B1, SH3GLB2, SLC25A10, SLC4A2, SMARCD1, SMG5, SMPD4, SNAPC4, SNRNP70, SNRPA, SPDYE2, SPINDOC, SRCAP, SREBF2, SRRM2, SRRT, STK11, STRN4, SUPT5H, SUPT6H,
SYMPK, SYVN1, SZRD1, TAF15, TAF1C, TAF6, TAOK2, TBC1D10B, TBX1, TCF3, TELO2, THOP1, TMEM201, TMEM259, TMUB1, TONSL, TOP3B, TRABD, TRAF7, TRIM28, TRMT2A, TTLL12, U2AF2, UBA1, UBALD1,
UBE2M, UBTF, ULK1, UPF1, USF2, USP19, VARS1, WASH5P, WASH6P, WDR90, WDTC1, WIZ, XAB2, XRCC3, ZBTB12, ZC3H7B, ZDHHC8, ZMIZ2, ZNF512B, ZNF598, ZNF768, ZNF777, ZNF787, ZNF865
